chromosome condensation
Xenopus tropicalis, Gene Ontology annotations

The progressive compaction of dispersed interphase chromatin into threadlike chromosomes prior to mitotic or meiotic nuclear division, or during apoptosis, in eukaryotic cells.

Identifier: GO:0030261
Synonyms: eukaryotic chromosome condensation; nuclear chromosome condensation
Parent terms: is a chromosome organization
Child terms with annotated genes: mitotic chromosome condensation (9); meiotic chromosome condensation (3)
Aspect: biological process
Evidence codes: IEA electronic annotation

Genes annotated directly (2):
- ncapd2 (non-SMC condensin I complex subunit D2): acts upstream of or within, IEA
- ncaph2 (non-SMC condensin II complex subunit H2): acts upstream of or within, IEA

Further genes annotated to more specific terms (8):
ncapg, akap8, akap8l, ncapd3, smc4, ncaph, phf13, nusap1
